Set: positive regulation of antifungal peptide production (GO:0002804)
Species: Drosophila melanogaster
Database: FlyEnrichr library GO Biological Process 2018
Set type: genes annotated to a Gene Ontology biological process

Genes (10):
Dif, Myd88, SPE, psh, Tehao, grass, Rel, cact, Tl, spz
